# abnormal male germ cell apoptosis

Organism: Mus musculus
Source: Mouse Genome Informatics, Mammalian Phenotype annotations of single-gene genotypes

change in the timing or the number of male germ cells undergoing programmed cell death

Genes whose perturbation gives this phenotype (50):
- Adra1b (adrenergic receptor, alpha 1b): Adra1b<tm1Cta>/Adra1b<tm1Cta> PMID:17951539
- Adrm1 (adhesion regulating molecule 1 26S proteasome ubiquitin receptor): Adrm1<Gt(OST128063)Lex>/Adrm1<Gt(OST128063)Lex> PMID:21048919
- Ahr (aryl-hydrocarbon receptor): Ahr<tm1.2Arte>/Ahr<tm1.2Arte> PMID:24174576
- Alkbh5 (alkB homolog 5, RNA demethylase): Alkbh5<tm1.1Klng>/Alkbh5<tm1.1Klng> PMID:23177736
- Boll (boule homolog, RNA binding protein): Boll<tm1Eyx>/Boll<tm1Eyx> PMID:20335278
- Ctcfl (CCCTC-binding factor like): Ctcfl<tm1Vloc>/Ctcfl<tm1Vloc> PMID:20231363
- Cyp26b1 (cytochrome P450, family 26, subfamily b, polypeptide 1): Cyp26b1<tm1.1Ptk>/Cyp26b1<tm1.1Ptk> PMID:17584971
- dde: dde/dde
- Dkkl1 (dickkopf-like 1): Dkkl1<tm1Ducy>/Dkkl1<tm1Ducy> PMID:18818293
- Dmrtb1 (DMRT-like family B with proline-rich C-terminal, 1): Dmrtb1<tm1.1Zark>/Dmrtb1<tm1.1Zark> PMID:25249458
- Dynlt2a1 (dynein light chain Tctex-type 2A1): Dynlt2a1<tm1June>/Dynlt2a1<tm1June> PMID:19778998
- Elmo1 (engulfment and cell motility 1): Elmo1<tm1.2Ravi>/Elmo1<tm1.2Ravi> PMID:20844538
- Endog (endonuclease G): Endog/D2Wsu81e<tm1Mxu>/Endog<+> PMID:14663139
- Exo1 (exonuclease 1): Exo1<tm2Wed>/Exo1<tm2Wed> PMID:23754438
- Fasl (Fas ligand): Fasl<gld>/Fasl<gld> PMID:18818293
- Golga3 (golgin A3): Golga3<repro27>/Golga3<repro27> PMID:23495255
- Hormad1 (HORMA domain containing 1): Hormad1<tm1Atot>/Hormad1<tm1Atot> PMID:21478856; Hormad1<tm1.2Atot>/Hormad1<tm1.2Atot> PMID:21478856; Hormad1<tm1Kura>/Hormad1<tm1Kura> PMID:22530760
- Hormad2 (HORMA domain containing 2): Hormad2<tm1Atot>/Hormad2<tm1Atot> PMID:22549958; Hormad2<tm1.2Atot>/Hormad2<tm1.2Atot> PMID:22549958; Hormad2<tm1Kura>/Hormad2<tm1Kura> PMID:23039116
- Hsf2 (heat shock factor 2): Hsf2<tm1Mmr>/Hsf2<tm1Mmr> PMID:12032072
- Hsp90aa1 (heat shock protein 90, alpha (cytosolic), class A member 1): Hsp90aa1<Gt(XE444)Byg>/Hsp90aa1<Gt(XE444)Byg> PMID:21209834
- Insl6 (insulin-like 6): Insl6<tm1Imad>/Insl6<tm1Imad> PMID:19520787
- Kdm4d (lysine (K)-specific demethylase 4D): Kdm4d<tm1Zuk>/Kdm4d<tm1Zuk> PMID:21293030
- Lhb (luteinizing hormone beta): Lhb<tm1Kmr>/Lhb<tm1Kmr> PMID:17350160
- M1ap (meiosis 1 associated protein): M1ap<Gt(RRO290)Byg>/M1ap<Gt(RRO290)Byg> PMID:23269666
- Mcm8 (minichromosome maintenance 8 homologous recombination repair factor): Mcm8<tm1.1Geno>/Mcm8<tm1.1Geno> PMID:22771120
- Mcm9 (minichromosome maintenance 9 homologous recombination repair factor): Mcm9<tm1.1Geno>/Mcm9<tm1.1Geno> PMID:22771120
- Mybl1 (Myb proto-oncogene like 1): Mybl1<repro9>/Mybl1<repro9> PMID:21750041
- Nxf2 (nuclear RNA export factor 2): Nxf2<tm1.2Jw>/Y PMID:19345203
- Osbp2 (oxysterol binding protein 2): Osbp2<tm1Arai>/Osbp2<tm1Arai> PMID:24245814
- Phf13 (PHD finger protein 13): Phf13<Gt(XB691)Byg>/Phf13<Gt(XB691)Byg> PMID:21852425
- Piwil2 (piwi-like RNA-mediated gene silencing 2): Piwil2<tm1.1Doca>/Piwil2<tm1.1Doca> PMID:22020280
- Pld6 (phospholipase D family member 6): Pld6<tm1.1Hsas>/Pld6<tm1.1Hsas> PMID:21397847
- Plekha5 (pleckstrin homology domain containing A5): Plekha5<Tg(AMH-cre)1Flor>/Plekha5<Tg(AMH-cre)1Flor> PMID:22829911; Plekha5<Tg(AMH-cre)1Flor>/Plekha5<+> PMID:22829911
- Rad21l (RAD21-like (S. pombe)): Rad21l<tm1Amp>/Rad21l<tm1Amp> PMID:21743440
- Ranbp1 (RAN binding protein 1): Ranbp1<tm1Yyo>/Ranbp1<tm1Yyo> PMID:21310149
- Rara (retinoic acid receptor, alpha): Rara<tm1Ipc>/Rara<tm1Ipc> PMID:15901285
- Rbm5 (RNA binding motif protein 5): Rbm5<sda>/Rbm5<sda>
- Septin12 (septin 12): Septin12<tm1.1Plk>/Septin12<+> PMID:19359518
- Slx4 (SLX4 structure-specific endonuclease subunit): Slx4<tm1a(EUCOMM)Wtsi>/Slx4<tm1a(EUCOMM)Wtsi> PMID:21240276
- Smc1b (structural maintenance of chromosomes 1B): Smc1b<m1Ham>/Smc1b<m1Ham> PMID:19491376
- Spink2 (serine peptidase inhibitor, Kazal type 2): Spink2<Gt(327A6)Cmhd>/Spink2<Gt(327A6)Cmhd> PMID:21705336
- Spout1 (SPOUT domain containing methyltransferase 1): Spout1<tm1Mxu>/Spout1<+> PMID:14663139
- Tdrd5 (tudor domain containing 5): Tdrd5<tm1Sait>/Tdrd5<tm1Sait> PMID:21383078
- Tert (telomerase reverse transcriptase): Tert<tm2.1Rdp>/Tert<tm2.1Rdp> PMID:21113150
- Topaz1 (testis and ovary specific PAZ domain containing 1): Topaz1<tm1Ics>/Topaz1<tm1Ics> PMID:26358182
- Trp53 (transformation related protein 53): Trp53<tm1Brd>/Trp53<tm8Xu> PMID:20818388
- Vasn (vasorin): Vasn<tm1Zgl>/Vasn<tm1Zgl> PMID:21658601
- Xkr8 (XK related 8): Xkr8<tm1.2Osa>/Xkr8<tm1.2Osa> PMID:31712393
- Zbtb16 (zinc finger and BTB domain containing 16): Zbtb16<tm1Geno>/Zbtb16<tm1Geno> PMID:23727884
- Zfp148 (zinc finger protein 148): Zfp148<tm1Kii>/Zfp148<+> PMID:12524542

Further genes annotated to more specific terms (168):
1700028K03Rik, 1700102P08Rik, 4930447C04Rik, Actl7b, Ago4, Ankrd31, Ar, Arsa, Atat1, Axdnd1, Bax, Bcl2l2, Bcl6, Bend2, Bmi1, Bmp8a, Bmp8b, Bmyc, Brd7, Brdt, Brme1, Bsg, Btbd18, Ccdc181, Ccdc34,
Ccin, Ccna1, Cd59b, Cdkn2d, Cep131, Cep250, Cep70, Cfap65, Chtf18, Cit, Cnot7, Cpeb1, Cry1, Csnk2a2, Cul4a, Cyp19a1, Dcaf17, Ddx25, Ddx4, Dmrtc2, Dnmt3c, Egr4, Ehd1, Ehd4, Eif4g3,
Etv5, Fanca, Fancb, Fanci, Fancm, Far1, Fbxo24, Fbxo43, Fbxo47, Foxa3, Gal3st1, Galnt3, Gpat2, Gtf2a1, Gtsf1, Guf1, H3f4, Hadh, Hip1, Hipk4, Hmga2, Hoxa11, Hsf5, Hspa4, Hspbp1,
Kctd19, Kdm3a, Kif18a, Kpna6, Lancl1, Lgals3, Lhcgr, Limk2, Lrriq1, Mael, Mcph1, Meig1, Meiob, Meioc, Meiosin, Mir202, Morc2b, Mov10l1, Msh5, Mtmr14, Ndufa13, Nfe2l2, Nkapl, Nr1h3, Papolb,
Pea15a, Pick1, Pold3, Pot1b, Ppp2r1b, Pramel1, Pramel13, Prdx4, Prr19, Psme4, Ptp4a2, Pum1, Rad51ap2, Ranbp9, Rbmxl2, Rfx2, Rhox13, Rnf216, Rpl10l, Safb, Scml2, Setx, Shcbp1l, Shoc1, Sirt1,
Slc25a31, Sox30, Spag16, Spast, Spata22, Stag3, Stx2, Sun3, Swsap1, Syce1, Sycp2, Tas1r1, Tasp1, Tbpl1, Tcfl5, Tdrd1, Tdrd6, Tdrd7, Tdrd9, Tent5c, Tent5d, Terb1, Terb2, Terc, Tesmin,
Tex19.1, Tmc7, Tmprss12, Tppp2, Trim41, Tsc22d3, Tsks, Tsn, Ube2b, Vps13b, Wfdc15a, Ybx2, Ythdc2, Zc3hc1, Zdhhc19, Zfp541, Zfp628, Zmym3

Identifier: MP:0008280
Parent terms: is a abnormal apoptosis; is a abnormal male germ cell physiology
Child terms with annotated genes: increased male germ cell apoptosis (176); decreased male germ cell apoptosis (1)
